Organism: Homo sapiens
Source: DisGeNET, all sources
Class: Disease or Syndrome

Score below 0.1, mostly text-mined (8):
- CCND1 (cyclin D1)
- ENTPD5 (ectonucleoside triphosphate diphosphohydrolase 5)
- CDKN2A (cyclin dependent kinase inhibitor 2A)
- ETS1 (ETS proto-oncogene 1, transcription factor)
- FGF3 (fibroblast growth factor 3)
- MYC (MYC proto-oncogene, bHLH transcription factor)
- CD163 (CD163 molecule)
- H3P10 (H3 histone pseudogene 10)

Disease: Dysplasia of larynx
UMLS: C0585955
